overexpanded pulmonary alveoli
Mus musculus (genes given as human orthologs), Harmonizome dataset MPO Gene-Phenotype Associations

expanded volume of the saclike terminal dilation of the respiratory bronchioles, alveolar ducts and alveolar sacs across which gas exchance occurs between alveolar air and the pulmonary capillaries (Mammalian Phenotype Ontology, MP_0001183)

Link: http://www.informatics.jax.org/searches/Phat.cgi?id=MP:0001183
Set type: phenotype
Association: gene-phenotype associations from phenotyping studies of knockout mice
Measurement: association by various assays depending on phenotype

Genes (32):
ABCG1, AP3B1, CBY1, CEBPG, CTSA, ELN, ERRFI1, FBLN1, FBN1, FOXP2, FUT8, GRIN1, HCK, HOXA5, HPS1, HS6ST1, ITGB6, LOXL1, LRP2, LTBP4, LYST, MMP14, NEUROD1, NPAS3, RASSF9,
SFTPC, SFTPD, SLC35C1, SMPD3, TIMP3, TMTC3, WWTR1
